Organism: Sus scrofa
Source: Gene Ontology annotations
Aspect: biological process
Evidence codes: IBA biological aspect of ancestor; IEA electronic annotation

Genes annotated directly (2):
- BMP2K (BMP2 inducible kinase): involved in, IBA
- ENPP1 (ectonucleotide pyrophosphatase/phosphodiesterase 1): involved in, IBA

Genes annotated directly: involved in, IEA (9):
SGMS2, METTL1, S1PR1, TWIST1, MGP, ANKH, ECM1, BGLAP, DDR2

Further genes annotated to more specific terms (32):
ATRAID NELL1 BMPR1B SRGN BMP6 OSR1 ATP2B1 GREM1 PTN CCN1 PKDCC BMP7 PTK2B FBN2 I3L7W9 A0A8W4FHE4 FZD9 ACTN3 CCR1 BMP2 ISG15 PTH ACVR2A LTF MEF2C
SLC20A2 RFLNB ALOX5 RFLNA FGF23 SLC8A1 AHSG

GO term: regulation of bone mineralization
Any process that modulates the frequency, rate or extent of bone mineralization.
Identifier: GO:0030500
Parent terms: is a regulation of ossification; is a regulation of biomineral tissue development
Regulates: regulates bone mineralization
Child terms with annotated genes: positive regulation of bone mineralization (23); negative regulation of bone mineralization (9)
